# membrane depolarization during SA node cell action potential

Organism: Macaca mulatta
Source: Gene Ontology annotations
Aspect: biological process
Evidence codes: IEA electronic annotation

The process in which SA node cardiac muscle cell membrane potential changes in the depolarizing direction from the negative resting potential towards the positive membrane potential that will be the peak of the action potential.

Genes annotated directly (3):
- CACNA1D (calcium voltage-gated channel subunit alpha1 D): involved in, IEA
- SCN5A (sodium voltage-gated channel alpha subunit 5): involved in, IEA
- HCN4 (hyperpolarization activated cyclic nucleotide gated potassium channel 4): involved in, IEA

Identifier: GO:0086046
Synonyms: membrane depolarization involved in regulation of SA node cardiac muscle cell action potential; membrane depolarization involved in regulation of SAN cardiac muscle cell action potential; membrane depolarization involved in regulation of sinoatrial node cardiac muscle cell action potential
Parent terms: is a membrane depolarization during cardiac muscle cell action potential; part of SA node cell action potential
